microRNA set: RHO GTPases activate KTN1
Species: Homo sapiens
Database: miEAA, miRPathDB Reactome mature

microRNAs (13):
- hsa-miR-1296-5p
- hsa-miR-133b
- hsa-miR-146a-5p
- hsa-miR-2054
- hsa-miR-224-5p
- hsa-miR-30c-5p
- hsa-miR-34a-5p
- hsa-miR-3914
- hsa-miR-3936
- hsa-miR-483-3p
- hsa-miR-655-3p
- hsa-miR-7852-3p
- hsa-miR-892a
